Organism: Sus scrofa
Source: miEAA, miRBase Chromosomes mature

microRNAs (1):
ssc-miR-9795-3p

microRNA set: Chromosome UScaf3747
